brown induration
Homo sapiens, Harmonizome dataset DISEASES Text-mining Gene-Disease Association Evidence Scores

A lung disease with an unknown etiology affecting the lungs which results in bleeding from tiny alveolar capillaries. Examination of sputum and bronchoalveolar lavage fluid can disclose hemosiderin-laden alveolar macrophages (siderophages), and the lung biopsy shows numerous siderophages in the alveoli. Alveolar hemorrhage is characterized by hemoptysis, dyspnea, alveolar infiltrates on chest radiograph, and various degrees of anaemia. Following a bleeding episode, the alveolar macrophages convert the hemoglobin's iron into hemosiderin within 36-72h. (Human Disease Ontology, DOID_12118)

Set type: disease
Association: gene-disease associations from automated text-mining of biomedical literature
Measurement: association by text-mining

Genes (8):
- TP63 (tumor protein p63)
- PRTN3 (proteinase 3)
- CD79A (CD79a molecule)
- FTL (ferritin light chain)
- FTH1 (ferritin heavy chain 1)
- MPO (myeloperoxidase)
- MUC1 (mucin 1, cell surface associated)
- LYZ (lysozyme)
